Organism: Rattus norvegicus
Source: Alliance of Genome Resources disease annotations
Evidence codes: IEA electronic annotation

Associated genes (15):
- Myoc (myocilin): implicated via orthology, IEA based on MYOC (Hsa), Myoc (Mmu)
- Pon1 (paraoxonase 1): implicated via orthology, IEA based on PON1 (Hsa)
- Afap1 (actin filament associated protein 1): implicated via orthology, IEA based on AFAP1 (Hsa)
- Apoc3 (apolipoprotein C3): marker via orthology, IEA based on APOC3 (Hsa)
- Adrb2 (adrenoceptor beta 2): implicated via orthology, IEA based on ADRB2 (Hsa)
- Apoe (apolipoprotein E): implicated via orthology, IEA based on APOE (Hsa)
- Mthfr (methylenetetrahydrofolate reductase): implicated via orthology, IEA based on MTHFR (Hsa)
- Il2 (interleukin 2): marker via orthology, IEA based on IL2 (Hsa)
- Meis2 (Meis homeobox 2): implicated via orthology, IEA based on MEIS2 (Hsa)
- Gmds (GDP-mannose 4, 6-dehydratase): implicated via orthology, IEA based on GMDS (Hsa)
- Optn (optineurin): implicated via orthology, IEA based on OPTN (Hsa)
- Cdkn2b (cyclin-dependent kinase inhibitor 2B): implicated via orthology, IEA based on CDKN2B (Hsa)
- Il10 (interleukin 10): marker via orthology, IEA based on IL10 (Hsa)
- Tnf (tumor necrosis factor): implicated via orthology, IEA based on TNF (Hsa)
- Tap1 (transporter 1, ATP binding cassette subfamily B member): implicated via orthology, IEA based on TAP1 (Hsa)

Further genes annotated to more specific terms (47):
- Opa1 (OPA1, mitochondrial dynamin like GTPase)
- Thbs1 (thrombospondin 1)
- Col6a3 (collagen type VI alpha 3 chain)
- Col18a1 (collagen type XVIII alpha 1 chain)
- Slc1a3 (solute carrier family 1 member 3)
- Loxl1 (lysyl oxidase-like 1)
- Edn1 (endothelin 1)
- Bdnf (brain-derived neurotrophic factor)
- Tp53 (tumor protein p53)
- Foxc1 (forkhead box C1)
- Gpnmb (glycoprotein nmb)
- Tlr4 (toll-like receptor 4)
- Cdkn1a (cyclin-dependent kinase inhibitor 1A)
- Glul (glutamate-ammonia ligase)
- Mbl2 (mannose binding lectin 2)
- Adipoq (adiponectin, C1Q and collagen domain containing)
- Gstm2 (glutathione S-transferase mu 2)
- Asb10 (ankyrin repeat and SOCS box-containing 10)
- Mmp1b (matrix metallopeptidase 1b (interstitial collagenase))
- Mmp9 (matrix metallopeptidase 9)
- Gstt1 (glutathione S-transferase theta 1)
- Efemp1 (EGF-like fibulin extracellular matrix protein 1)
- Acvr1 (activin A receptor type 1)
- Crp (C-reactive protein)
- Ntf4 (neurotrophin 4)
- Wdr36 (WD repeat domain 36)
- Nos3 (nitric oxide synthase 3)
- Tbk1 (TANK-binding kinase 1)
- Cyp1b1 (cytochrome P450, family 1, subfamily b, polypeptide 1)
- Gstm1 (glutathione S-transferase mu 1)
- Ogg1 (8-oxoguanine DNA glycosylase)
- Cav2 (caveolin 2)
- Sod1 (superoxide dismutase 1)
- Adrb1 (adrenoceptor beta 1)
- Sod2 (superoxide dismutase 2)
- Ntm (neurotrimin)
- Eln (elastin)
- Lamb2 (laminin subunit beta 2)
- Mmp1 (matrix metallopeptidase 1)
- Esr2 (estrogen receptor 2)
- Hspd1 (heat shock protein family D (Hsp60) member 1)
- Lrp2 (LDL receptor related protein 2)
- Gucy1a1 (guanylate cyclase 1 soluble subunit alpha 1)
- Cav1 (caveolin 1)
- Pax6 (paired box 6)
- Slc1a1 (solute carrier family 1 member 1)
- Tyr (tyrosinase)

Disease: open-angle glaucoma
A glaucoma characterized by optic nerve damage resulting in progressive loss of visual field and increased pressure in the eye due to trabecular blockage.
Identifier: DOID:1067
Synonyms: compensated glaucoma; compensative glaucoma; glaucoma simplex; Open Angle Glaucomas; simple glaucoma; wide-angle glaucoma
Parent terms: is a glaucoma
Child terms with annotated genes: pigment dispersion syndrome (2); primary open angle glaucoma (41); hydrophthalmos (4); low tension glaucoma (17)
